TG(18:1(11Z)/20:2n6/20:2n6)
Homo sapiens, Harmonizome dataset HMDB Metabolites of Enzymes

Link: http://www.hmdb.ca/metabolites/HMDB49437
Set type: metabolite
Association: protein-metabolite associations by manual literature curation
Measurement: association by literature curation

Genes (34):
APOA1 APOA4 APOA5 APOB APOC3 APOE CD36 CEL CES1 CETP CPT1A CPT1B CPT2 DGAT1 DGAT2 LIPA LIPC LIPE LIPF LIPG LPL MGLL MOGAT1 MOGAT2 MOGAT3
MTTP P4HB PLB1 PNLIP PNLIPRP1 PNLIPRP2 PNPLA3 PNPLA4 SLC27A1
